# priralfinamide

Organism: Homo sapiens
Source: Probes & Drugs

Targets (10):
- CACNA1B (calcium voltage-gated channel subunit alpha1 B): blocker; drug target
- GRIN1 (glutamate ionotropic receptor NMDA type subunit 1): antagonist; drug target
- GRIN2A (glutamate ionotropic receptor NMDA type subunit 2A): antagonist; drug target
- GRIN2B (glutamate ionotropic receptor NMDA type subunit 2B): antagonist; drug target
- GRIN2C (glutamate ionotropic receptor NMDA type subunit 2C): antagonist; drug target
- GRIN2D (glutamate ionotropic receptor NMDA type subunit 2D): antagonist; drug target
- GRIN3A (glutamate ionotropic receptor NMDA type subunit 3A): antagonist; drug target
- GRIN3B (glutamate ionotropic receptor NMDA type subunit 3B): antagonist; drug target
- MAOB (monoamine oxidase B): inhibitor; biochemical pActivity 6.7; drug target
- SCN9A (sodium voltage-gated channel alpha subunit 9): biochemical pActivity 4.45
